Organism: Canis lupus familiaris
Source: Gene Ontology annotations
Aspect: molecular function
Evidence codes: IEA electronic annotation

Genes annotated directly (2):
- HDAC6 (histone deacetylase 6): enables, IEA
- LRRK2 (leucine rich repeat kinase 2): enables, IEA

GO term: peroxidase inhibitor activity
Binds to and stops, prevents or reduces the activity of peroxidase.
Identifier: GO:0036479
Parent terms: is a enzyme inhibitor activity
